Organism: Homo sapiens
Source: Enrichr library Rummagene kinases
Set type: gene sets mined from supplementary tables of open-access papers
Resource: https://rummagene.com/

Genes (46):
ACACA, ACTR2, AP2M1, ARF1, ATF1, CAB39, CAB39L, CDK2, CDK4, CFL1, CLTC, DAPP1, DDIT3, DUSP3, E2F1, ECSIT, EIF4E, GRB2, GSK3B, HRAS, HSP90B1, HSP90B2P, IRAK4, MAP2K6, MAP3K7,
MAPK1, MAPK10, MAPK9, MKNK2, NCK1, NFKBIB, PDK1, PIKFYVE, PIN1, PLCB1, PPP1CA, PRKAG1, PRKAR2A, PRKCB, PTEN, PTPN11, RALB, RPS6KA3, RPTOR, SLC2A1, THEM4

Gene list: PMC5802686-41408 2017 5 MOESM2 ESM.xlsx-gene List Of PI3K AKT-Unnamed 0 AKT1
Study: PMC5802686
